# LN-229

Organism: Homo sapiens
Source: Harmonizome dataset COSMIC Cell Line Gene Mutation Profiles
Set type: cell line
Association: gene-cell line associations by mutation of gene in cell line
Measurement: gene mutation by data aggregation

Human brain, right frontal parieto-occipital cortex, glioblastoma cell line; established from a 60 years old white female. (BRENDA Tissue and Enzyme Source Ontology, BTO_0002004)

Genes (563):
A2ML1, AAAS, ABCA13, ABCA7, ABCC12, ABCG8, ABI3BP, ACADVL, ACKR3, ACSL4, ACVR2A, ADAM33, ADAMTS14, ADARB2, ADGRB3, ADNP2, ADORA1, AHNAK2, AHSA1, AIRE, AKAP4, ALDH1L2, ALDH2, ANKRD26, ANKRD31,
ANKRD50, ANO4, APOBR, APOL2, ARAP2, ARG1, ARHGAP44, ARHGEF1, ARHGEF37, ARHGEF5, ARID3B, ARRDC3, ASCC3, ASTN2, ATF7, ATP1A3, ATP6V1B2, ATP9B, ATRIP, ATXN3, BBS5, BCL2L12, BCL9, BCLAF1, BEND2,
BICC1, BMP15, BPGM, BPIFA1, BRD1, BRWD3, BUB1, C4A, C4B, CACNA1D, CACNA1E, CACNA2D1, CADPS2, CAMKV, CCDC138, CCDC141, CCDC144A, CCDC24, CCDC57, CCDC78, CCT6B, CD1B, CD4, CD55, CDC25C,
CDC6, CDCA2, CDCA5, CDH16, CDH23, CDH3, CDH7, CDK11B, CDKL2, CEACAM21, CECR2, CEP104, CEP89, CFAP46, CFHR4, CHERP, CIP2A, CIPC, CLSTN3, CMPK1, CNNM3, CNTN3, CNTN6, CNTNAP4, COG6,
COL14A1, COL1A1, COL21A1, COL6A3, COL6A5, COL9A1, COL9A3, COPB1, CPA3, CPT1C, CR1, CRAT, CRK, CRY2, CSMD1, CSMD2, CTCFL, CTSZ, CYP11B1, CYTH3, DCAF8L1, DIP2B, DIS3, DLL3, DNAH3,
DNAH5, DNAH6, DOCK10, DOCK11, DOCK6, DOCK8, DOLK, DPY19L2, DRC7, DRG2, DRP2, DSCAML1, DSP, DUSP16, EED, EFNB1, EIF4G1, ELANE, ELK1, EOMES, EPB41L4B, EPHB6, EPS8L2, ERBB2, ESYT3,
ETAA1, ETNK1, FAF1, FAM120B, FANCC, FANCM, FAT3, FBN1, FBN2, FBXL4, FBXO10, FBXO11, FER1L6, FKTN, FLT1, FMN2, FMNL1, FMNL2, FOXP3, FOXS1, FRAS1, FRG2B, FRG2C, FRMD6, FTO,
FUCA2, GABRA5, GABRA6, GIPC3, GJC3, GLP1R, GLRA2, GLS2, GMPPA, GNE, GNL2, GPATCH1, GPATCH3, GPR161, GRIA3, GRIP1, GTF2E2, H3-3A, HCN1, HCN3, HEATR1, HECTD2, HEPHL1, HHAT, HIVEP2,
HK3, HNRNPLL, HOOK2, HOXA5, HRH2, HSPG2, HUWE1, HVCN1, IDH3A, IGF2BP1, IGLL5, IGSF6, IL23R, INHBB, IQUB, ISL1, ITGA6, ITIH6, ITPR1, JAK3, KAZN, KBTBD13, KCNN1, KCNN3, KCNT2,
KDR, KIAA1217, KIAA1549, KIAA1671, KIF12, KIN, KIR3DL3, KLHL25, KLHL6, KPNB1, KRT20, KRT71, KRTAP10-1, KSR2, LEPR, LFNG, LGR6, LIFR, LILRA4, LIPM, LMNB1, LMTK2, LNX2, LONP1, LOXHD1,
LRCH2, LRP1, LRPPRC, LRRC4C, LRRIQ1, LRRN2, MAF, MAGEB5, MAGEC1, MAP3K2, MAP3K9, MAS1, MAS1L, MASP1, MATN4, MBD1, MCF2L, METTL2B, MFSD2A, MGAM, MME, MORC4, MPDZ, MPHOSPH9, MRGPRE,
MTG1, MTMR3, MTMR4, MTUS2, MUC12, MUC16, MUC17, MUC4, MUC5AC, MUC5B, MYBPC3, MYF6, MYH3, MYH7, MYO18A, MYO18B, MYO1C, MYO1F, MYO5B, MYO5C, MYO7B, MYO9B, MYOM2, N4BP2L1, NAA15,
NAALADL2, NAE1, NBPF10, NBPF11, NBPF14, NCKAP5, NCOA1, NEIL1, NEURL1, NEUROG2, NEXMIF, NFAM1, NFX1, NIPBL, NLRP13, NLRP2, NLRP6, NMNAT3, NOBOX, NOP14, NOX3, NPHP4, NR3C1, NRXN1, NXPE4,
NYNRIN, OFD1, OGDHL, OGFOD1, OPA1, OR10G3, OR13C9, OR1J2, OR2F1, OR2T2, OR2T33, OR4A13P, OR5B3, OR8A1, OR8B12, OR9A2, OR9Q1, ORC5, P4HA3, PAK1IP1, PAPPA, PARP15, PCDH15, PCDH18, PCDHGC5,
PCSK5, PDE12, PDE4DIP, PDZD9, PGLYRP4, PHC3, PHF6, PHKA1, PIBF1, PIF1, PIGW, PIM2, PINX1, PITPNB, PIWIL2, PKD2L1, PKHD1L1, PKP2, PKP4, PLA1A, PLA2G2D, PLCZ1, PLEKHO1, PLXNA3, PNLDC1,
POM121L3P, PON1, PPFIA1, PRAME, PRKAA1, PRKN, PRKX, PROM2, PRRC2C, PRSS12, PRTG, PRUNE2, PTCHD3, PTPA, PTPN11, PTPRN2, PWWP2B, PYGB, PYGM, RAD21, RASGEF1A, RBM12, RBMS3, REG1A, REN,
RFC4, RGS6, RHO, RIGI, RNASEH2A, RNF123, ROCK2, RPUSD3, RRP7A, RYR1, RYR2, SALL4, SCGB1D4, SCN2A, SCP2, SDK1, SEMA4D, SEMA6B, SEMG1, SETD1A, SH3KBP1, SHB, SHISAL1, SHOX2, SIGLEC11,
SIPA1, SLC13A1, SLC13A2, SLC15A3, SLC16A5, SLC19A1, SLC22A9, SLC35E2B, SLC35F1, SLC36A2, SLC38A2, SLC43A3, SLC5A9, SLC61A1, SLC7A5, SLC8A1, SLC9C1, SLIT2, SLITRK2, SMG6, SMURF1, SNX16, SOCS1, SON, SOX5,
SP8, SPAG8, SPEF2, SPIDR, SPOCK3, SPTA1, SPTBN4, SRA1, SRPK3, SRRM2, SSH1, SSTR2, ST8SIA1, ST8SIA2, STAG3, STARD13, STAU1, STEAP4, STK3, SUGT1, SULF1, SULT1A1, SUPV3L1, SUSD2, SVOP,
SYDE2, SYNC, SYTL5, TAB3, TAS2R31, TASP1, TBATA, TCFL5, TEAD2, TENM1, TENT5B, TEX11, TGM1, TIAM1, TLK2, TLR9, TMEM270, TMTC1, TNRC6B, TOX2, TP53, TP63, TPR, TRAF3IP2, TRANK1,
TRAPPC12, TRHDE, TRIM11, TRIO, TRIOBP, TRMT10B, TRMT11, TRPM8, TRRAP, TRUB2, TSPAN15, TSPAN2, TSSK4, TTC21A, TTC28, TTN, TUBG1, TXNRD2, UBR2, UGT1A10, UGT2B4, USP21, USP6, VAV2, VIT,
VOPP1, VPS13C, VPS50, VRK1, VTCN1, VWA3A, WARS1, WDR36, WDR5, WDR87, WDR90, WNT8B, WWC2, XIRP2, XKR9, YTHDC1, ZFHX4, ZFR, ZHX2, ZIC3, ZNF213, ZNF234, ZNF24, ZNF3, ZNF335,
ZNF429, ZNF441, ZNF550, ZNF554, ZNF681, ZNF783, ZNF81, ZNF846, ZNF891, ZNF99, ZSCAN20, ZSWIM1, ZSWIM2
